Organism: Homo sapiens
Source: LncTarD

Positively regulated targets (1):
- TXNIP (thioredoxin interacting protein): Intervertebral disc degeneration, ceRNA(miR-335-3P), apoptosis process(+); PMID 30592131

Regulator (lncRNA or gene): MIR570HG (MIR570 host gene)
